Lung cancer
Homo sapiens, Enrichr library Jensen DISEASES

Set type: genes associated with a disease
Resource: http://diseases.jensenlab.org/

Genes (400):
ABCD2, ACTA2, ADAM29, ADCK1, ADCY1, ADGRB3, ADGRE1, ADGRF3, ADGRL3, AGL, AKAP6, AKAP9, AKT1, ALG10B, AMPH, ANKHD1, ANKLE2, ANKRD50, ANKRD7, ANKS1A, ANPEP, APC, APLNR, APOM, AQR,
ARID2, ASB17, ASB5, ATAD2, ATF7IP, ATM, ATP8A1, ATP8A2, ATP8B4, ATRNL1, ATRX, BIRC6, BLTP3B, BPTF, BRAF, BRCA1, BRINP3, BTNL2, CALCR, CBLB, CCDC141, CCDC15, CCDC170, CCDC88A, CD163,
CDH10, CDH2, CDH8, CDH9, CDKN2A, CEP162, CFHR4, CHD1, CHRNA3, CLIP1, CLPTM1L, CMKLR1, CNGB3, CNKSR2, COL11A1, COL22A1, CPS1, CRB1, CRP, CSMD3, CTNNB1, DCDC1, DCP1B, DDR1, DGKI,
DLST, DMD, DNER, DOCK3, DSCAM, DYNC2H1, EBF1, EEF1B2, EGFR, EIF4E2, ELOA2, EP300, EPHA3, EPHA5, ERBB2, ERBB4, ERICH3, ESRRG, ETS2, F9, FABP12, FAM135B, FAM47A, FAM47C, FAT1,
FBXW7, FCRL3, FGFR2, FGFR4, FHDC1, FLG, FLT1, FLT3, FOLH1, FRG1BP, FRMPD2, FYB1, GABRG3, GALNT5, GAS2L3, GK2, GKN1, GNAS, GOPC, GP2, GPC3, GPC5, GPR101, GRIA1, GRIA4,
GRIN2A, GRM6, GRM7, GRM8, HCN1, HECW1, HERC6, HHIP, HLA-DRA, HLA-DRB1, HRAS, HYDIN, HYKK, IL1RAP, IMPG1, INHBA, INSRR, IPO11, IQGAP1, IRS1, ITGAM, ITIH5, ITIH6, ITK, ITPR2,
ITPRID1, JAK2, KAT6A, KAT6B, KCNA4, KCNC2, KCNH1, KCNH5, KCNIP4, KCTD8, KDR, KEAP1, KIAA1549, KIAA1755, KIF1B, KIF21A, KIF2B, KIFAP3, KMT2D, KRABD3, KRAS, KRTAP4-11, LAMA1, LATS1, LCP1,
LEPR, LIG4, LIPC, LMBRD2, LMTK2, LRP1B, LRRC32, LRRC4B, LRRC4C, LRRTM3, MAGEA6, MAGEB2, MAGEC2, MAGEE1, MAP2K1, MARK1, MCF2, MEF2C, MEN1, MET, MIER2, MIPEP, MRGPRX4, MSH6, MTMR3,
MTNR1B, MUC16, MUC17, MUC4, MYB, NALCN, NBPF10, NCOA2, NELL2, NES, NETO1, NF1, NFATC3, NFE2L2, NINL, NLGN4X, NLRC4, NLRP3, NLRP4, NOTCH1, NOTCH2, NOTCH3, NRAS, NRG3, NTRK1,
NTRK2, NTRK3, NUMA1, OR10AG1, OR14A16, OR2A5, OR2G3, OR2G6, OR2M3, OR4C12, OR4D5, OR4K15, OR4N4, OR5B12, OR5F1, OR5I1, OR5L2, OR8I2, OR8J3, PADI1, PAK3, PAK5, PCDH15, PCDH17, PCDH20,
PCDHA10, PCDHA2, PCDHA3, PCDHA8, PCDHB10, PCDHB14, PCDHB2, PCDHB7, PCDHGA2, PCDHGA8, PCDHGB2, PCLO, PCMTD1, PDGFRA, PHACTR3, PIK3C3, PIK3CA, PIK3CG, PKHD1, PKP4, PLA2G4A, PLCG2, PLEKHA5, PNLIP, POM121L12,
POTEC, POTEF, PPFIA2, PRAMEF11, PRDM16, PRKCB, PRKD1, PRLR, PRPF19, PRR23B, PTCHD4, PTEN, PTH2R, PTPRD, PTPRN, PTPRZ1, PXDNL, RAD52, RB1, RBL1, RBMS3, RBP3, REST, RET, RIF1,
RNF213, ROR2, RPSA2, RSBN1L, RTN1, RXFP3, SAMD9, SAXO1, SCAF4, SCN11A, SCN7A, SEC14L5, SELP, SENP5, SETBP1, SHPRH, SIPA1L2, SLC13A1, SLC17A6, SLC35D2, SLC6A2, SLCO1B1, SLCO1B7, SLCO6A1, SLITRK4,
SMAD4, SMARCA4, SNAPC4, SON, SOS1, SOS2, SP4, SPHKAP, SPTBN2, STAMBPL1, STARD13, STK11, STK11IP, STK36, STYXL2, SUPT6H, SYNE1, TAAR1, TAF1L, TAF2, TARBP1, TAS2R1, TBX22, TDRD6, TERT,
TET1, TFAP2D, TGM5, THEMIS, THOC2, THSD7B, TLR4, TNFAIP3, TNNI3K, TP53, TP63, TRIM27, TRIOBP, TRIP11, TTN, U2AF1, UBQLN3, UBR5, USH2A, USP26, USP28, UTP20, VCAN, VEGFC, VN1R2,
VTI1A, XXYLT1, ZBBX, ZEB1, ZFP64, ZGRF1, ZIC4, ZNF100, ZNF112, ZNF229, ZNF254, ZNF28, ZNF292, ZNF320, ZNF33A, ZNF438, ZNF451, ZNF479, ZNF527, ZNF559, ZNF560, ZNF676, ZNF711, ZNF780A, ZNF91
